Organism: Homo sapiens
Source: Gene Ontology annotations
Aspect: molecular function
Evidence codes: EXP inferred from experiment; IBA biological aspect of ancestor; IDA direct assay; IEA electronic annotation

Genes annotated directly (2):
- TRMT61A (tRNA methyltransferase 61A): enables, EXP PMID:16043508; IEA; IBA
- TRMT61B (tRNA methyltransferase 61B): enables, IDA PMID:23097428; IEA; IBA

GO term: tRNA (adenine(58)-N1)-methyltransferase activity
Catalysis of the reaction: adenosine(58) in tRNA + S-adenosyl-L-methionine = H+ + N(1)-methyladenosine(58) in tRNA + S-adenosyl-L-homocysteine.
Identifier: GO:0160107
Synonyms: tRNA (adenine(58)-N(1))-methyltransferase activity; tRNA (m(1)A(58)) methyltransferase; tRNA m(1)A(58) methyltransferase
Parent terms: is a tRNA (adenine) methyltransferase activity
